Set: retinal disease
Species: Homo sapiens
Database: Harmonizome dataset DISEASES Text-mining Gene-Disease Association Evidence Scores
Description: An eye disease that is located_in the retina. (Human Disease Ontology, DOID_5679)
Set type: disease
Association: gene-disease associations from automated text-mining of biomedical literature
Measurement: association by text-mining

Genes (2925):
RHO, RB1, MYOC, CDK4, VEGFA, CFH, CDK2, CCND1, ABCA4, TP53, RPGR, CDKN2A, CDKN1A, RPE65, CDK6, BEST1, HTRA1, CRX, OPTN, CYP1B1, CRB1, PDE6B, RS1, PRPF31, LOXL1,
NR2E3, NYX, RLBP1, E2F4, NDP, RBL2, INS, GUCY2D, CDKN1B, USH2A, NRL, MYO7A, TGFB2, PRPH2, FN1, CASP3, ELOVL4, RCVRN, PLIN2, TULP1, ROM1, FZD4, E2F3, CFB, OPN4,
AKR1B1, FOXC1, TGFB1, PRCD, CACNA1F, CHM, ESD, FGF2, SAG, NPTX2, E2F1, AKT1, WDR36, GRK1, ALB, HEYL, CCND3, RBP3, IGF1, RPGRIP1, STK38, CNTF, MDM2, PLAT, ATXN7,
CD4, PCNA, IMPDH1, GRM6, TRPM1, ICAM1, CDK1, PITX2, CEP290, PRPF3, PRPF8, MERTK, FLT1, GFAP, TIMP3, EYS, CA2, PEX19, BDNF, USH1C, RDH5, JUN, CNGA3, OCLN, TICAM2,
CERKL, SOD2, FOS, CCND2, MMP2, PAX6, CCL2, TJP1, CCN2, POU4F1, AIPL1, C2, BAX, PCDH15, DNTT, MFRP, CDH23, RDH12, RP2, GUCA1A, E2F5, EFEMP1, RDH8, PDE6A, LTBP2,
EDN1, CX3CR1, HRAS, TSPAN12, MMP9, PITPNM1, PLEKHA1, PGF, ATOH7, RBBP4, CNGB3, GLUL, GNAT1, RP9, KCNJ10, PARP1, ARL3, HMCN1, GLB1, CNGB1, RP1L1, CFHR3, FGF1, VSX2, CABP4,
TSPO, NOS3, ACE, HBA2, IKBKG, KDR, NPHP1, LTBP3, NGF, HBA1, CA4, SMARCA2, PTGFR, RCC1, IL6, GUCA1B, MYBL2, TIMP1, NPR1, ANGPT2, CFHR1, KCNV2, CDC25A, GPR179, BBS4,
PDE6G, HIF1A, CA5A, TNF, GUCY2C, SLC6A1, C3, COL18A1, CDHR1, HDAC1, ENO2, LRP5, GUCA2A, PCARE, USH1G, RIMS1, THY1, MTHFR, SEBOX, TIMP2, CAT, FAM161A, RAB8A, ID2, GNAT2,
AK6, SKP2, AIF1, BBS1, CDKN2B, CALB1, APOE, SNRNP200, LCA5, NPHP4, H3-3B, H3-3A, CRB2, H3-7, COL2A1, HDAC9, IMPG1, GDNF, PALS1, GPNMB, CP, F5, PLG, BEST2, AIFM1,
COL11A1, PITPNM2, NARF, ESCO2, IL1B, SYP, MTOR, MYOD1, CA14, CRYAA, MYC, WHRN, PDE6C, ATP7B, PPARG, VSX1, NES, ABCC6, BCL2L1, RING1, CCNB1, ADCYAP1, CLRN1, UNC119, CDKN1C,
MMP1, POU4F2, LMX1B, THBS1, CRP, ADGRV1, CAST, SRBD1, C1QTNF5, GPX1, GSK3B, IMPG2, PDGFB, RD3, FBN1, SERPINF1, ANXA5, NTF4, BDP1, DNAH8, SRC, SLC1A3, NXNL1, AHR, CARD17P,
PLEKHA7, GSTA3, SST, BBS2, STAT3, GSTA4, VWF, CA13, GSTA2, ALMS1, PTPA, GSTA1, CD34, DECR1, F8, ANGPT1, CYP4V2, CA6, CRYAB, CA12, CDK7, GPX4, BMP8B, CLDN5, CCNE1,
TMCO1, GJA1, ESR1, HMOX1, CASP8, SMARCA4, PCMTD1, OPTC, OTX2, OLFM2, PDC, MKKS, DHDDS, AQP4, GPX5, CDK9, SKP1, SERPINE1, FASLG, ACTG1, CA7, TUB, KDM5A, PTGS2, CYCS,
CNNM4, CDKN2C, RGR, LAMA3, E2F6, LGALS4, TOPORS, LIPC, PPP1CA, VEGFB, CFHR4, PTEN, CASP9, ANGPTL7, CDKN2D, EGFR, MLXIPL, IGFBP3, CD44, CIB1, CDK5, PSMD10, NR3C1, CFI, EDN2,
TTC8, PRPF4, CDH5, RRH, CAV2, IQCB1, HEY2, NGFR, ARL2, STK38L, ACTB, HSPA4, TULP3, CD68, VCAM1, SIX1, NRP1, TF, CA5B, NOTCH1, AGER, SERPINC1, CCNA2, PDE6D, LRAT,
RAP2A, CAV1, SMAD2, MAPK3, ARID4A, MYCN, PPEF1, MMP3, ITGAM, CHML, HBP1, PHYH, DHFR, CERK, CCR2, SLC4A4, ARL6, BIRC5, TNC, OLFM3, CXCL12, FBLN5, OPA1, CA3, EP400,
AXL, CXCL8, CLUL1, FSCN2, CREB1, MAPK8, ATM, GTF2B, TYRP1, F2, CA1, MYOG, GAPDH, PROM1, F13B, ST18, KLHL7, CHKA, CCNDBP1, COCH, PVALB, KIF14, LOX, SIX6, HEPH,
TBCC, CDC6, TTR, ABCA1, RPS6KB1, CLN3, ADAMTS10, FLVCR1, MCM7, ATP6AP2, BBS7, ZHX2, CA8, RIPK1, TXN, PANK2, SIRT1, AGTR1, NFIC, SUV39H1, PDGFC, ELOVL5, NFIX, DEK, CSN1S1,
SRPX, CHEK1, CAPN5, LRIT3, TPT1, E2F7, PER1, GABPB1, CCNE2, RPGRIP1L, BMP4, BBS5, NXNL2, DHX30, TMTC1, SDCCAG8, DDIT3, XIAP, MGST1, ZNF469, SKIC2, RFC5, EPO, ASB10, TMTC2,
TRIP11, SERPING1, SEMA4A, KRT18, MNX1, FOXP2, TTPA, MAK, CD46, RFC3, CTSD, HSP90AA1, H4C3, H4C2, H4C1, H4C6, H4C5, H4C4, H4C12, H4C11, H4C9, H4C8, H4C15, MPDZ, ARR3,
H4C14, H4C13, H4C16, CRB3, BCL2L11, MAP2, CA9, TRRAP, PRPF6, RAC1, AGBL4, BBS12, CALM2, DPT, OPN1MW, PRB3, POLR2B, NPHP3, GUCY2F, BBS10, APOB, EDA, B3GAT1, AQP1, CDH1,
RAC3, CCDC126, GSTT4, GSTT1, CXCL10, ATF4, SLC50A1, CALM3, CFAP418, KCNMA1, PER2, GSTM1, BEST4, RFC4, RFTN1, NOA1, TEN1, TFRC, MKI67, CALM1, KRAS, RBAK, SUCNR1, SLC17A7, CNR1,
POC1B, ERBB2, CALCR, CFHR5, PON1, VCAN, CFHR2, PITPNC1, NF1, AHI1, MDM4, YY1, EDNRA, CASP7, HSPA8, EIF2AK3, EPOR, DGKZ, KNG1, DNMT1, ANK1, VLDLR, TLR3, ELN, CR1,
APAF1, TYR, GCNT2, SHH, PDE6H, KERA, MMP14, MAPK14, CYBB, FIZ1, TAF8, CCN1, LMNA, CCDC66, FTL, NTF3, AR, PROS1, EDNRB, OLFM1, TBP, G6PD, ID1, SPARC, PPP2CA,
HLA-C, RBL1, NMNAT1, MITF, SELE, LIN9, MCOLN1, IGFBP2, ABHD12, PTGDR, BCHE, E2F8, CNTLN, RAB27A, ELANE, SAP30, ATF6, CLU, CD59, BCL2, SMAD3, CALB2, IGF1R, FRZB, SMYD2,
NDUFA3, SYBU, TLR4, TXN2, XG, SP1, FTH1, CCNH, RBBP6, ROCK1, PHB1, EFNA5, PITPNA, C5AR1, ADM, CTSA, TFPT, CDH11, BTAF1, DCN, OAT, DNAJB12, FBXO7, OPN1MW2, PRKN,
INSR, AOC3, GADD45G, RFC1, PRDM2, COL8A1, SEMA3A, HMGB1, INVS, FMOD, TNFRSF1A, LIN54, GPR158, NRAS, EMP2, WDR19, XPOT, SLC24A1, COL8A2, MBTPS1, NFE2L2, KIF13A, FZD1, DDX1, GADD45A,
PLXDC2, GYPC, RBBP9, MARS1, ADAM9, GAS7, PRRC2A, RPL34, SFRP1, CCDC28B, DYNLT3, OPN1LW, CRYGS, CASP2, ARF4, SORD, SPHAR, GSTP1, MET, RBFOX3, STAT1, BRCA1, MAP4, SLC2A1, ADAMTS18,
LPCAT1, TH, FOXC2, PPP5C, DDX47, TERT, NPPA, TYRO3, NELFE, PTCH1, RET, IFT88, CLDN19, RFC2, TBC1D17, DICER1, PPP2CB, KIF3A, OPN1SW, MAP3K5, FBXW2, TULP2, APOA1, IGFBP1, PPP6C,
PRL, CTSS, BSN, IL1A, ERG, ATG5, LIN52, CREBBP, VEGFC, GABRR1, GK, CSNK2A1, OFD1, SMAD7, POMC, PRR4, GSR, PPP1CB, CDH2, CST3, RBP4, TGFBR2, PPT1, DNMT3B, EFTUD2,
CLDN1, PPP3CC, HSPA5, EIF4EBP1, APPL1, P2RX7, UHRF1, MYO6, H2AX, ARRB1, XPO1, PPP3CB, SNCG, FOXE3, DHDH, TCF3, PPARA, PPP1CC, IRS1, KIFC3, FGFR1, CD55, CLDN7, CDC25C, IL2,
WT1, LCK, BMP7, SERPINB1, PPP3CA, HGF, EI24, HMGCR, MYO3A, IFNA1, FAM161B, PTER, DCT, DIAPH2, FLNA, BMI1, ECT2, BRCA2, PIK3R3, LTF, CBS, TAC1, ANG, PPEF2, FBLN2,
KCNIP3, GRIA4, ERBB3, OTC, FEN1, MEF2C, ATIC, COL1A1, F3, LINGO1, RAB3A, PTGDS, LOXL2, IL17RC, NCAN, COL1A2, RAB1A, MORF4, CDC7, VCL, LUM, PCOLCE2, HS6ST3, POU6F2, NCAPD3,
TXNIP, TRAPPC6B, ADAMTSL4, CDR2L, MYB, USP4, CCNT2, MCM2, SCARB1, SRSF2, RBP1, CACNA2D4, MPP4, SRSF5, NID1, RXRA, COL5A1, KAT2B, CNOT3, RHOD, ABCG2, LHX2, SIGMAR1, LTBP1, NOVA2,
SDR9C7, TNS1, FDX1, ALPP, DES, LZTFL1, CPVL, ALPL, BAK1, NPY, MAP1B, GRIA1, TENT5A, SELP, ITGA2, TFDP1, MYEF2, OCRL, HSPA1A, USE1, REN, KEAP1, TGFB3, NRN1, ALPG,
LHFPL5, THOC1, CNGA1, SLC24A2, PIDD1, TYMS, TFAM, LRP6, ALLC, SMOC2, ADRB1, TBK1, LARS1, UCP2, MFAP2, FNBP1, BRWD1, PROX1, STC1, SPATA7, NDN, SMAD5-AS1, FOXO4, NOX4, PADI2,
LEP, MRFAP1, PRSS21, GCLC, BANF1, GRWD1, CX3CL1, GLDN, GH1, CHI3L1, ROCK1P1, RAC2, LGALS3, TNFRSF1B, ADORA1, CDT1, GRIA2, TNMD, OTX1, FHL3, TDRD7, HK1, SNW1, MYF5, RAX,
GNGT2, GLB1L3, OGFRL1, RP1, IGSF21, CRYBB2, DGKA, PIGF, NEFH, PAX2, CSF2, SLC16A8, SCG2, KDM6A, IL3, ATF3, COL4A1, PSMB5, MMD, CARD10, KLKB1, XBP1, PDGFRB, C1QBP, VIM,
PPP4C, ATP6V0A2, PITPNM3, GNA15, ZNF266, MAPK9, SLC4A10, SBF2, SLC1A7, HDAC2, GAP43, FYN, PART1, BMP2, ZNF513, ZNF408, SMARCB1, C3AR1, GLB1L, TSHZ2, PSIP1, ODC1, SRSF3, NLRP3, ENO1,
ZP4, HLA-DMA, GH2, MYLK, MSRB2, PRKCG, B3GLCT, MBP, TANK, SOX2, ESRRB, CD79A, BIRC6, TMEM63B, IGFBP6, VDR, AMD1, TRPM3, RNGTT, CYP11B1, EGR1, EIF2S1, CLN6, TRIM37, PYGM,
EFNB2, TDRP, NRP2, MAPT, INO80B, CXCL9, GNA11, SERPINA4, DOCK3, NRTN, CLEC11A, GABRR2, PATJ, UCP1, SEC14L1, AURKB, PDIA5, MECOM, SDC2, RASSF3, GPR75, HLA-A, NPS, PDZD7, VAV2,
PLVAP, NEUROD1, JAK2, ESAM, TMEM182, MVB12B, CTCF, NPY2R, PLAU, ADCY2, HSF1, SCGB1A1, DHX38, CCR3, SLC6A6, SYK, MGAM, F10, RND1, ODR4, KLHL23, MTERF3, INSM1, MAOA, UCHL3,
RBPJ, ANP32A, PBK, SMARCA1, PRMT5, HDAC3, SMYD1, SLC4A7, AQP9, MAP1LC3B, LYST, CCNC, PSD, HSPA1B, OR2AG1, ZEB1, PSMC6, PROM2, TIMM44, EPCAM, TAP1, RBM39, ERN1, THBD, CUL7,
LCN1, HSD11B1, RBBP8, UBTF, SLC5A6, TOP1, DDIT4, CHAT, SSTR2, FOXF2, DCX, EFEMP2, DUSP26, KLK1, HLA-B, C12orf56, SAMD5, PON2, RAB42, CC2D2A, PKD2, GCG, IGF2, SERPINB2, CSF1R,
APLNR, PLCB4, IFNA2, TMEM217, MAP1A, CDC42, DNM2, LDHA, CD80, KDM5B, PPM1D, ATF7, TTC36, FRK, JMJD6, PCM1, FGF5, CDK13, SPP1, RAB28, CASP14, REV3L, TES, TBC1D21, CCDC167,
ZNF343, SLC48A1, PGR, APOH, DDAH1, GLS, TBCCD1, NPAT, TIAM1, CHRDL1, CADM1, MRAP, NINL, MPIG6B, UBR4, LIN37, UNC119B, GPT, RNASEH2A, EHF, WDFY2, WNT3A, CEBPD, POU4F3, CARHSP1,
POU3F4, VAV1, UBE3A, PF4, CCL3, NCAM1, ELOVL2, DYNLL2, CEP97, NBPF12, OCM2, PRELP, MEN1, ID3, VHL, CANX, AGT, VAV3, IGFBP5, OGT, PRDX6, COL11A2P1, COL11A2, DKK3, KLHL17,
RB1CC1, TTC21B, PER3, MGP, CEBPB, ACP3, F12, CLCN2, RUNX2, GLB1L2, SCP2D1, COMMD6, GAS1, PPIG, LIN7C, SLC19A2, AANAT, NGB, KCNJ12, ZFYVE26, IRF6, ARNT, RALA, WDPCP, VKORC1,
DDX19B, RPS6, OCM, CYP1A1, FOXO1, PXN, PTPRC, RECQL4, MIF, ISL1, NUFIP1, EZH2, OGN, DKK1, CRYBB1, SMPD3, CD36, DGKQ, MYCL, CCL4, IGFBP7, PIERCE1, SMYD5, TTC33, KLHL26,
FBXL16, PRB1, GJD4, MMP10, IL10, NCK2, FGFR3, HSPD1, MED4, FEM1C, AFAP1, MYH10, CTBP2, BACE1, PLA2G6, GLS2, RNPC3, PTTG1, PPCDC, FGF7, GDI2, AQP5, LAMP1, TRIM24, MYLK3,
PDYN, CFD, BBOX1, GNB2, CCL5, RELA, FDXR, LTA, COL15A1, WIPF2, MME, PANK1, ARL2BP, DTWD2, PSD4, CAPN8, FOXQ1, CCNG1, CNTNAP2, TGFBR3, ACHE, FASN, PITX1, CSTB, OSM,
CENPF, ROBO4, CUL1, SIN3B, HSPA6, NUCLEOLIN, LYZ, HMOX2, NFKBIA, FTMT, E4F1, RHOA, HBB, SMYD3, TGM2, IFT57, CCL11, DIAPH1, DNAH5, ANO1, SMPD2, LIN7A, SLC24A4, INPP5J, PPP1R26,
FUS, BBC3, OVOL2, FBXW8, HAND1, FLT4, GDF5, RIPK3, ROCK2, UFSP2, CPNE1, ZNF81, PDGFRA, SLC25A16, SLC25A33, MKS1, COG2, CENPS, MCM8, FADS1, NEFL, COX5A, ZNF226, TGFBI, TBC1D30,
LIG3, CREM, PNISR, SMAD4, ERP29, IVL, PMM2, SMAP1, CETP, CTC1, GCNT4, MAPK1, ENTPD5, ARL4D, LIMD1, SCP2, FNDC3B, KDM1A, LIMK2, PYDC1, TNFSF10, C5, PAM, PLK1, KPNA7,
SERTAD1, PGK1, RGS16, TCTN2, RGS11, HS3ST4, MIR17, SLC49A3, CNNM1, ZDHHC23, EEF1A1, TFDP2, BCOR, NANOG, GGT1, VAMP5, APC, TMEM67, RSPO1, ZNF629, RPIA, ZNF569, ZNF763, ZNF501, ADIPOR1,
SDCBP, EDN3, MMP7, HMGA2, ADORA3, IFNB1, TP63, HERPUD1, CEP350, FOSL1, TMEM9, FOXM1, GRAP2, TGFBR1, TFPI2, H2BC26, DMXL1, VDAC3, ITGAL, ATG4B, SERPINH1, H2BC18, GJB2, DEFB127, PALM2AKAP2,
CNIH2, CAPN1, TSEN54, HMX3, DDB1, STRA6, TDRD9, HLA-DRB1, H2BC5, H2BC1, H2BC9, JAK3, FGF19, ILK, GSTM3, MDH1, CTRL, TEX28P2, TEX28, ARRB2, EZR, CHRFAM7A, C17orf75, ARHGEF15, PLEKHB2,
ZNF44, PCDHA2, ACER2, TSC2, ATG7, POU5F1, HBEGF, MCM6, DCTN2, SLC35G2, SPTBN5, HSD17B1, MT4, SPI1, ABCC5, SIX3, COG6, BSG, TSC22D3, FHOD1, PRIMPOL, ZKSCAN7, ASAH2, HBD, PLA2G12A,
DNASE1L1, VASH1, RESP18, HP, ZNF354A, CPNE6, SUV39H2, WTAP, LPA, H2BC7, H2BC4, VIP, GPX3, IFT80, MPO, LYVE1, NOS1, ITIH2, ESR2, PPP1R9B, DHCR7, LEF1, UCN2, PPBP, HPR,
KRT8, HNF4A, BCL6B, CEP250, EPHB3, CEP68, NUTF2, DNAI1, MTMR2, VSTM1, CEP162, ADGRL3, ZFYVE1, ABCC4, MT-ATP8, CTXN2, SOX30, CTNNBL1, CALCRL, TBKBP1, SRSF9, PARL, SGF29, AQP7, DUSP11,
SLC22A9, SZRD1, OPA3, SEMA6A, SLC1A1, AGTR2, PDE5A, SAE1, STMN4, RPTOR, RAMP2, C7, RASSF5, RHOJ, HINT1, CD200R1, RPN2, CACNA1B, SPTBN1, DYNC1I2, GATAD1, RABGAP1, GCNT1, SH3PXD2B, CAPZB,
ADAMTS9, ADCY8, CEP135, STIP1, SCPEP1, GTF3A, MARK1, DCLK1, AGGF1, BTBD3, SNX16, CBX6, NLRP1, ADCY10, GLMN, PTX3, SLCO2A1, RTN4, SYT7, OMD, SRCIN1, SLC23A2, PHGDH, SOD3, EHD1,
RAB22A, AQP3, GDF11, STARD3, NADK, GSG1L, ATP10A, BCO2, AGK, MTHFD1, MS4A3, CNTNAP4, COTL1, SEPTIN8, CDK16, PPP3R2, USP11, SLC23A1, NUB1, SYCN, POMT2, ALDH1A1, ZNF41, AQP11, HYAL3,
FRMD6, RND2, TDP1, HPN, ADAMTSL3, LMOD1, PILRA, BCO1, AQP6, SLC22A7, AADAT, CACNG3, MXD3, MSRA, IGHA2, IFITM2, FKTN, SOX3, ERH, PLPPR4, MTMR10, ADGRL2, KYAT1, CNOT2, OTUD7A,
PEX5, TENT2, SLC2A14, SDK2, POMT1, SCAPER, BLOC1S6, NTM, AURKAIP1, RAB40AL, GIN1, CLPTM1, BEST3, PDCD10, NLRP4, RDH10, TVP23B, ACTR2, CFP, DMRTA1, RASA1, APOA4, FKBPL, LAMB4, PDP1,
SLC17A5, C1orf167, TACSTD2, MATK, RAB27B, TNFRSF10A, PAK5, PSMD1, TMEM98, ZMYM5, NAGPA, ST14, AKR7A3, PTPRJ, SLC7A14, THEMIS, HSPA9, PSD3, ZNF644, RNF34, ADGRG2, RORC, GPR34, RBP7, MYO5A,
IL15RA, EPHB4, RDH13, CHN2, CACNA2D3, FBLN1, TP53INP1, GHRL, ACKR5, OSBP2, KCTD5, ANXA2, GHSR, RNASE2, MFN1, GDF6, CDC5L, NDC1, CYGB, GGT2P, PLA2G12B, SYNJ1, FILIP1L, FKRP, CRYBA1,
RAB12, BTC, SH3BP4, ECE2, KRIT1, ARHGAP21, SENP1, SOX18, EGOT, SLC18A3, PLXDC1, SDK1, NCOA2, SLC2A3, ADM2, IGF2-AS, DTNA, HS3ST1, SLC7A4, TINF2, FYCO1, CDC42BPB, GSAP, IL20RB, CLIC1,
TJP2, ASAP1, HSD11B2, VRK2, KIN, RSAD2, CLCA4, ARL4C, SLC39A2, RERE, SLC4A5, LRP2, CRABP2, CDR1, DLGAP1, ABCG1, MEGF6, SLC3A1, SLC17A6, HESX1, GNS, WDR20, ADRB2, ABHD2, CLCA2,
NOTCH3, SON, SEC14L2, CAPZA1, SSTR1, CHRNA7, EMILIN2, UBA6, GCLM, SFPQ, SARM1, CDH9, NOTCH4, CASK, HACL1, LPAR1, CLIC4, HPGDS, FKBP4, ALPI, NKX6-2, CSPG5, OCA2, OLFM4, MSTO1,
EPHX1, GORASP2, GLCCI1, KLK15, APEH, CHSY1, FBN2, CLN8, ZCWPW1, SORL1, ZBTB14, ACKR1, CLCA1, APOBEC3A, PANX1, MVK, MYOM1, GRIA3, SERPINF2, CEP43, AHSG, HSP90AB1, C1QB, DSCR8, ATP6V1B2,
DAG1, BDH2, SAA2, HTT, AVPR2, ATP1B2, NDUFS2, PLEKHN1, GSTM5, MLPH, GNAI3, SDC3, CHRNA4, SEMA4C, SRMS, CD63, SCARB2, SCN4B, LARGE2, POR, ITPR3, IBTK, POLE, CXCL6, SYN3,
XK, BCL2L13, CDK14, FKBP5, ATP2B4, JCHAIN, SLC9A7, SLC12A2, SMTNL1, CADPS2, ZBTB17, ENPP2, CACNA1D, CLIC6, SLC4A3, SLC16A3, KANK1, HRC, TMEM45A, SLC25A18, MIR211, ADGRL1, RGCC, NR0B1, ACVRL1,
PCYT1A, BEND3, TMEM114, BCAN, GABBR2, VAMP2, SOAT1, SCNN1A, SLC38A5, LGR4, PTGER2, HPX, MAS1, SEC63, AQP12A, GDI1, GMDS, TNFRSF19, BAG6, PRKCQ, FBXO11, NCR3, GLP1R, ERAS, ADRB3,
ATP1B1, MEIS2, PRAMEF12, SNRNP40, GABRD, UBE2E2, VSNL1, RORA, LACRT, CLSTN1, PYCR1, MTHFD2, NCK1, PJVK, SLC67A1, ALG12, CNTFR, SLC16A4, LDB2, THEM4, SSTR3, DHRS9, GRIN2B, SLC1A2, RBMS1,
BGN, PTGER4, KRT12, CD200, H6PD, SETD7, CSH1, OMG, CLDN3, SLC25A6, PDSS1, LHCGR, SLC38A8, GPR17, BDKRB1, OSCAR, OR6B2, SGPL1, ECE1, LAMC1, SEPTIN11, MYO5C, CSH2, MT1M, TNXB,
MYBPC1, GPANK1, VEGFD, KIZ, MARK3, MAOB, CDH4, KNTC1, NTN1, TNXA, MIR184, LDB1, ZNF558, BMP5, OR1E1, ESCO1, KLHL2, IMPDH2, DEFB126, SCNN1D, SLC4A11, TAS2R38, RPS3, MIP, LPAR3,
KRABD4, RBMS2, SNU13, SLC25A3, FES, UBE2B, CKAP4, DSC2, TARDBP, SV2A, PRG2, ITGA1, OPCML, DHX9, MGAT4C, PHKA2, DFFB, FCN3, COL4A5, JAKMIP1, ELOVL1, PADI4, ADORA2B, SKAP2, TNFAIP6,
NF2, IL10RA, EPHB2, NAAA, PDE4B, TXNRD2, KIR2DL4, MYL4, ORMDL2, FRMD7, PDHA1, RPS21, NAA38, PSMD9, GRIN2D, ADIPOR2, DGKD, GAB2, KHDRBS2, IL31RA, CLN5, MAP4K1, TPI1, LRRC18, SGIP1,
DNAH11, F9, TOMM20, GFUS, TFR2, COQ4, IDH2, MEMO1, C19orf12, GABRA3, CYP1A2, GNB3, LAMA1, ARSI, FAM120A, RPS6KA6, WARS1, NOP58, ATP1B3, ZFX, TREX2, CLCN3, ROBO1, SPRED1, TLR2,
QSOX1, GLIS3, SLC25A36, PRX, VTI1B, CKAP5, AFMID, DCDC1, IDH1, PLBD2, PARD6A, COQ8B, NSMAF, SLC28A1, DHX58, HAT1, UFD1, MATN2, CYP2J2, IFT20, CCN4, INA, TRIM61, LPCAT2, RHBDD2,
MUTYH, MARCHF5, CELA1, IL17A, RTN2, CASP4, LAD1, PRLH, POLR2G, RNF24, CETN3, IGHG1, KRT4, OLFML3, POMGNT1, GGCX, GINS1, SERPINA3, SLC24A5, CYP2D7, CXCL5, ORMDL1, RGPD3, RTN4R, CKM,
EHBP1, PAWR, RPS11, GMPR2, LGSN, CELA3B, C1S, EIF4G2, MYL9, SPON2, BIN3, MYL11, CYP2D6, KEL, SQSTM1, SLC5A4, SPINK2, GUK1, PPP1R10, NKIRAS2, BLTP1, MTTP, EXOC6, MXD4, PRKAA1,
ARHGAP22, SPATA13, AKAP13, SLC25A21, SCNN1B, C1QA, ANKRD42, TIMP4, TBXAS1, GLO1, TAS1R1, RIMS2, CNDP1, OPN5, DPYSL5, TRPM5, MT1A, IDH3B, SCAI, RAB38, HTN3, TARM1, ARPP21, GALM, GLRA2,
PIGB, PHLPP2, TUBA1B, DEFB4A, CRYGC, MBD1, RGS9, NDST3, GZMM, MAST2, NGLY1, TIE1, ARHGEF9, OR4F29, TFEB, TCF7L2, MIRLET7B, CYP11A1, ENY2, AP2M1, PRAMEF6, DTHD1, GNAS, EXOC7, WASL,
CRYGD, PSD2, AKR1C1, CNNM2, NRG2, GIPC1, RAB5A, TDRD6, CD99, COLEC11, SLC29A2, RHBDL1, RAB11FIP4, CD9, SLC22A2, WIF1, BTNL2, ZMYM4, DCXR, ABCA2, SRSF6, GNPTG, SOX8, ASNS, TNPO1,
KCNJ13, ARL13B, POLK, STIL, MT2A, SYNRG, COL4A2, MYL12B, RILPL2, KMT5C, CNTN4, LINC00207, ATP7A, RHD, SIX5, POSTN, SPSB1, LY96, CBR1, FRMD3, MRPL47, FLNB, DNAJC5B, DUOX2, EEF1A1P6,
DDAH2, PDLIM1, KRT33A, ANGPTL6, DLL1, MPP3, EPAS1, RAB43, TPSAB1, AFG1L, ABCA3, GNG11, TCIRG1, MSRB1, SLC4A8, CCL19, GATA4, MTRR, HCAR2, GNB1, CPA2, RASGRF1, MYL12A, IFT140, TIMM23,
C1orf174, CRYBA2, BBS9, RAB39B, ATP1A3, EPHA2, C1QTNF9B, LARGE1, TRIM3, OXR1, VAMP8, BCAP29, PLEK, ZC3H11A, NAA50, SCNN1G, SAA1, G3BP1, HAPLN1, NDUFA5, PROKR2, FNDC3A, PNPLA6, UBR1, GPT2,
SUFU, HSPB1, MYO5B, EARS2, LMLN, ARSB, RAB3D, ENPP1, TAF1, WNT7B, PRKRA, IGLV3-9, PTGIR, PLPP3, MIOX, VIT, ADRA1D, GALK1, HPRT1, NID2, PVR, NAPEPLD, EFHC2, MMS19, NEK4,
QRSL1, BMP3, CYP4B1, S100G, COL4A4, IGHA1, IGLL5, SELENBP1, RDH11, SLC6A7, SLC7A1, TREX1, MMP8, ENTPD2, CCL22, TST, TEAD4, FSTL3, CFAP74, NPR3, SLC35B3, EPB41, ATP6AP1, CLIP1, MYO15A,
CISH, SLC22A8, MYO1D, IL20RA, PI15, ZBTB16, GBP2, TMC8, EIF4EBP2, PRDM5, MYSM1, FUT7, SLC7A9, PIK3R1, OR10K1, CAPN10, UGCG, FZD2, OR10A4, ST3GAL5, NTS, MFN2, MXD1, CCL1, PTPRB,
PPP1R17, COL9A1, HSF4, NEO1, TBX1, CMA1, PROK2, PHIP, PRNT, CTDSP2, VDAC1, ACBD5, GJC3, OSTM1, ETS1, ICA1, TKT, NVL, WWTR1, CGN, SLC3A2, GRIP1, EEF2, ABL2, LDLRAD4,
SIK2, UNG, ZWINT, IL18, TIMM9, CRYBB3, MYRF, LGALS1, DDR1, CITED2, CMKLR2, XRCC1, THBS2, BCR, PLCB1, VSIG4, CHD7, RERG, SNAP25, MGAT5, UTS2, PPP1R3B, C5AR2, TPM3, SLC39A8,
CEL, NOX1, BACE2, SUCLG1, DNM1L, IGLV2-14, SLC17A8, GABRB2, LAMB2, RAP1B, ELAVL1, PLEC, VCP, TGOLN2, IGFALS, SUCLA2, SYT5, TMEM216, ELF5, TAGLN, SLC38A2, ADAMTS7, GP1BA, SRPK1, CD3D,
CAND2, B3GNT7, SNAP91, WNT1, MANF, CISD2, MBD2, ERCC5, LST1, SLC30A2, ARL6IP5, ZCCHC7, UBE2A, PSMB4, DNPH1, ACOT7, RBM10, PRSS3, HRH2, RAP1GAP, EGR4, ISL2, TBR1, CD82, CDAN1,
HNMT, OR10R2, PRF1, CD27, ATG3, CD81, ACTG2, ASL, OPLAH, PHF12, FGF8, ABLIM1, ARHGAP4, DUSP3, CYP26A1, ATP5PD, HMCES, EGFLAM, TUFT1, RPSA, WFDC1, CETN2, KCP, NLRP12, CD151,
KLHL21, ADGRA3, ATP11A, PLOD1, VPS54, OTOF, ENDOG, TSR1, TMEM11, P2RY14, HERC3, ANOS1, TPP1, MIR214, COQ6, PIM1, ATP5MC3, ARHGEF16, PTP4A2, PELI1, CYP26C1, IL6R, MUSTN1, CROCC, IL27,
RPL30, PABPC1, TOMM40, BFSP2, DRD4, SIVA1, PDCL, PTGES3, SLC39A5, RTKN, GNGT1, BLID, NFIB, ATP5MC1, COL4A3, SERPINB6, DNASE1L3, B3GAT3, KCNN4, CD22, DNAJC5, TET1, NDUFB9, CHST7, UXT,
PITX3, PDIA2, ATRX, TRAF1, SLC1A4, MYO9A, SERPINB3, SYT1, URI1, GRPR, EMC3, PEX7, RPS12, RGS1, LCT, RAP1A, F2R, SLC4A9, LCAT, EDEM1, FGF21, SLC4A2, NME8, AJAP1, STK25,
NBPF1, P2RY2, ITGA5, OPN3, C4B, NEK2, SP6, CCL24, GART, ASPM, NDUFB11, IGLV5-48, PEX10, GC, SIGLEC10, ENTPD1, GJB5, CELA2A, ATP5MC2, CYP11B2, TCEA1, GJD2, NNAT, RPS9, SLC8A1,
EMCN, PRDM16, HADH, PEX1, PTGS1, MTF1, PSMA7, CAMK2G, SORT1, TIMM22, SCRN1, PGM3, IHH, CBARP, PPFIA3, HOMER1, PMM1, DEFA5, CHST6, CDK11A, SLC9A6, BDKRB2, UBD, HES5, TMPO,
RANBP2, GRM2, ITGB6, ADNP, IVD, MYO10, SNX10, PPT2, GATA1, TMEM126A, DGKE, SYNM, INHBA, CPT1C, USP9X, TRIB3, PIP5K1C, PPM1B, CC2D1A, CD47, NLRX1, ZBTB38, POU2F3, LPIN2, POU3F2,
GLYR1, SCRT1, PANX3, B4GALT7, CAMK4, DOCK8, NR2E1, SPAG5, MIR210, GJA3, BTG2, PRICKLE2, ABCG8, DNAI2, NDUFA1, PLCB2, RPAP3, AKAP12, GZMA, LBP, HSPG2, PNP, L1CAM, GPR183, COL9A3,
NRDC, CCR4, TNNT1, CBFB, ITGA8, MIPEP, NHS, NMNAT3, GLIS1, FCER1A, TRIM25, CDS2, MYO3B, SLC13A3, COA8, ARAP2, TFG, AGTRAP, ATXN3, LYPLAL1, SRSF1, LOXL3, STK3, CSAD, DNM3,
CORT, CSF2RA, NCF2, LEPR, HAS1, KCNAB1, UBIAD1, MMP13, PSTPIP1, CRYGB, EFNA4, PDXK, CXCL1, PID1, ALDH18A1, NT5E, BSND, PDIA4, GNAZ, GLUD2, PPP1R15A, CYB5A, NR4A3, FCHSD2, SP4,
G6PC1, HVCN1, CALCA, SMOX, YIPF4, KCNJ16, ENAM, GJA8, STYK1, RAX2, DOCK5, BIRC2, GRM1, RPL13A, HLX, TRIM63, DOCK2, FTO, GPHA2, CLEC6A, ZNF77, CHAC1, ARHGEF1, AFG2A, P2RY6,
TBC1D25, EGLN2, EPHA4, KCNC3, PKD2L1, PRKACB, ADH5, DGKI, ASPSCR1, TMOD1, NEFM, CRYM, NDUFS7, SLCO4A1, GNAQ, ADAM10, PPIB, GLOD4, RNF8, HDGF, UBE2W, ADAM8, GPR162, SPNS2, TDRD1,
SOX10, CHMP2A, CD6, NOL3, FANCB, IGBP1, IDUA, CYP20A1, CNP, MMP11, EEA1, WNT8B, EPHA7, EGR2, SFN, ESPN, VPS13B, PAH, TMSB10, MESD, BAD, B9D2, RRM2, APOD, OSBP,
DYNLT1, ICAM4, TCERG1, KRT3, STK26, LGALS9, PRKD1, LIMK1, STT3A, CORO1A, TBC1D4, ADAMTS13, MFSD8, TYMP, FGF9, MAVS, IPO5, KCNAB2, DCTN1, NPEPPS, ZEB2, SPATA4, PDE4A, ALDOA, SOS1,
SNCA, STATH, SLC26A6, MED12L, SLC30A5, GALNS, ARSA, TNP1, GOLPH3, S100A4, SALL2, MSN, RDX, CARTPT, ABCA7, SLC30A10, MBTPS2, SALL4, ASIC1, SMTN, PTPRM, CST1, CST4, MATN3, TRPV4,
TNFRSF11B, YARS1, INPP5B, DOCK4, ACTN4, ASGR1, AMELY, LPP, CDH3, TBX20, ZBTB20, CALD1, BMP1, ADAMTS17, NPVF, KIF3C, SFRP2, PAOX, ATXN2, TBCE, COL9A2, COX10, DLX5, HRG, AMBP,
WRN, IFT172, DPP6, SLC25A20, NOL9, SNPH, SAMHD1, ACADM, HAND2, AMH, HECA, FIG4, ST6GALNAC1, NKX2-1, KMT2A, LAX1, MSX2, LOXL4, CETN1, PNMA2, TARS1, CA10, B9D1, MIR146A, DACT1,
SIRT5, SMO, KCNQ5, SIRT4, SLK, RPE, SRD5A3, FDFT1, HCN1, SBF1, CLCN5, CISD1, KCNK6, DCLK3, NBPF8, SIRT7, EFNA1, TBX5, SEPTIN7, AMELX, USB1, SERPINB9, KCNK2, CCL4L2, ANK2,
PPFIA1, APBB1, GRIN2A, HACE1, MASP2, MSMO1, CHEK2, MAP4K4, IFNAR1, CTNND1, GHR, ALAS1, RAB23, SCO2, FGF22, SELL, PDSS2, CASR, BSX, SLC6A9, CTSF, APOC2, NR4A1, PEX6, CCL4L1,
MCRIP2, RICTOR, PON3, ATXN10, ZNHIT2, FGF4, CLCF1, REL, ANGPTL4, RAB11A, NOCT, PRG1, SERPIND1, ABCA13, ITGAD, PLAUR, GPR176, ATP1A2, COQ2, ASPA, IRX6, FOLH1, LAMA4, FLVCR2, COPB2,
ESM1, OGG1, MTM1, LPIN1, GAN, M6PR, CYSLTR2, UBC, PXDN, LGALS8, TNFRSF21, COQ9, BMPR2, SEPTIN5, RBPMS, VPS13D, FZD7, INPP5A, TIMM8A, TNFRSF12A, ZNF436, GAD2, ENPEP, IRS2, TP53BP2
